Relations of Homo sapiens HOXC11 in curated interaction databases, through Pathway Commons

HOXC11 interacts with CD2AP (IntAct/BioGRID) [PMID 18654987]; DDX39A (BioGRID) [PMID 32393512]; DNMT3L (BioGRID) [PMID 24952347]; ELAVL1 (BioGRID) [PMID 19322201]; FGFR3 (IntAct) [PMID 32814053]; GTF2A1L (IntAct/BioGRID) [PMID 20211142]; GTF2H1 (IntAct/BioGRID) [PMID 20211142]; H4C1 (BioGRID) [PMID 30804502]; H4C11 (BioGRID) [PMID 30804502]; H4C12 (BioGRID) [PMID 30804502]; H4C13 (BioGRID) [PMID 30804502]; H4C14 (BioGRID) [PMID 30804502]; H4C15 (BioGRID) [PMID 30804502]; H4C16 (BioGRID) [PMID 30804502]; H4C2 (BioGRID) [PMID 30804502]; H4C3 (BioGRID) [PMID 30804502]; H4C4 (BioGRID) [PMID 30804502]; H4C5 (BioGRID) [PMID 30804502]; H4C6 (BioGRID) [PMID 30804502]; H4C8 (BioGRID) [PMID 30804502]; H4C9 (BioGRID) [PMID 30804502]; HDAC5 (IntAct/BioGRID) [PMID 20211142]; HRAS (IntAct) [PMID 32814053]; HTT (IntAct/BioGRID) [PMID 23275563, 32814053]; IRF4 (IntAct/BioGRID) [PMID 20211142].
HOXC11 interacts with MEIS1 (IntAct/BioGRID) [PMID 20211142]; PSMA1 (IntAct/BioGRID) [PMID 32296183]; RCHY1 (BioGRID) [PMID 26496426]; S100A2 (BioGRID) [PMID 33961781]; S100P (BioGRID) [PMID 33961781]; SMAD3 (IntAct/BioGRID) [PMID 20211142]; SOX8 (IntAct/BioGRID) [PMID 20211142]; SP1 (IntAct/BioGRID) [PMID 20211142]; STAT3 (IntAct/BioGRID) [PMID 20211142]; TBX21 (IntAct/BioGRID) [PMID 20211142]; TLX3 (IntAct/BioGRID) [PMID 35140242]; TRIP10 (IntAct/BioGRID) [PMID 32296183].